Organism: Homo sapiens
Source: Harmonizome dataset GO Biological Process Annotations 2015
Set type: biological process

Genes (15):
APRT AVP AVPR1A CTNS DDO DRD1 DRD2 HOXB8 HPRT1 HTT NMUR2 OXT PPT1 QRFP SLITRK5

Set: grooming behavior
The specific behavior of an organism relating to grooming, cleaning and brushing to remove dirt and parasites. (Gene Ontology, GO_0007625)
Link: http://amigo.geneontology.org/amigo/term/GO:0007625
